Disease: combined oxidative phosphorylation defect type 27
Species: Homo sapiens
Database: GenCC gene-disease validity submissions
Identifier: MONDO:0014728

Genes (1):
- CARS2 (cysteinyl-tRNA synthetase 2, mitochondrial): strong (autosomal recessive, Labcorp Genetics (formerly Invitae)) PMID:25361775 PMID:25363768; moderate (autosomal recessive, Laboratory for Molecular Medicine); supportive (autosomal recessive, Orphanet) PMID:25361775 PMID:25787132; strong (autosomal recessive, G2P) PMID:25361775 PMID:25787132
